# tooth erosion

Organism: Homo sapiens
Source: Harmonizome dataset DISEASES Text-mining Gene-Disease Association Evidence Scores
Set type: disease
Association: gene-disease associations from automated text-mining of biomedical literature
Measurement: association by text-mining

Genes (35):
- GPI (glucose-6-phosphate isomerase)
- MTF1 (metal regulatory transcription factor 1)
- OPN3 (opsin 3)
- CSN1S1 (casein alpha s1)
- ABR (ABR activator of RhoGEF and GTPase)
- KAT2B (lysine acetyltransferase 2B)
- SMARCA4 (SWI/SNF related BAF chromatin remodeling complex subunit ATPase 4)
- SMARCA2 (SWI/SNF related BAF chromatin remodeling complex subunit ATPase 2)
- NCBP1 (nuclear cap binding protein subunit 1)
- CPM (carboxypeptidase M)
- ZNF569 (zinc finger protein 569)
- ZNF501 (zinc finger protein 501)
- ZNF763 (zinc finger protein 763)
- ZNF629 (zinc finger protein 629)
- ZNF44 (zinc finger protein 44)
- BCL6B (BCL6B transcription repressor)
- BMP3 (bone morphogenetic protein 3)
- ZNF436 (zinc finger protein 436)
- CA6 (carbonic anhydrase 6)
- ZKSCAN7 (zinc finger with KRAB and SCAN domains 7)
- PLA2G6 (phospholipase A2 group VI)
- COLEC12 (collectin subfamily member 12)
- HAND1 (heart and neural crest derivatives expressed 1)
- ABRA (actin binding Rho activating protein)
- FOXM1 (forkhead box M1)
- FEV (FEV transcription factor, ETS family member)
- BMP2 (bone morphogenetic protein 2)
- SHF (Src homology 2 domain containing F)
- SERPINF2 (serpin family F member 2)
- MMP7 (matrix metallopeptidase 7)
- ZNF135 (zinc finger protein 135)
- BCL6 (BCL6 transcription repressor)
- MMP2 (matrix metallopeptidase 2)
- MMP9 (matrix metallopeptidase 9)
- COL18A1 (collagen type XVIII alpha 1 chain)
